Organism: Homo sapiens
Source: Harmonizome dataset HMDB Metabolites of Enzymes
Set type: metabolite
Association: protein-metabolite associations by manual literature curation
Measurement: association by literature curation

Genes (34):
- APOC3 (apolipoprotein C3)
- LIPG (lipase G, endothelial type)
- LPL (lipoprotein lipase)
- DGAT1 (diacylglycerol O-acyltransferase 1)
- PNPLA3 (patatin like domain 3, 1-acylglycerol-3-phosphate O-acyltransferase)
- APOB (apolipoprotein B)
- LIPA (lipase A, lysosomal acid type)
- CES1 (carboxylesterase 1)
- APOA1 (apolipoprotein A1)
- LIPE (lipase E, hormone sensitive type)
- MOGAT2 (monoacylglycerol O-acyltransferase 2)
- SLC27A1 (solute carrier family 27 member 1)
- APOE (apolipoprotein E)
- MTTP (microsomal triglyceride transfer protein)
- APOA4 (apolipoprotein A4)
- PLB1 (phospholipase B1)
- CEL (carboxyl ester lipase)
- PNLIPRP2 (pancreatic lipase related protein 2 (gene/pseudogene))
- MOGAT1 (monoacylglycerol O-acyltransferase 1)
- CPT1B (carnitine palmitoyltransferase 1B)
- PNLIPRP1 (pancreatic lipase related protein 1)
- LIPC (lipase C, hepatic type)
- PNLIP (pancreatic lipase)
- APOA5 (apolipoprotein A5)
- CPT1A (carnitine palmitoyltransferase 1A)
- DGAT2 (diacylglycerol O-acyltransferase 2)
- P4HB (prolyl 4-hydroxylase subunit beta)
- LIPF (lipase F, gastric type)
- PNPLA4 (patatin like domain 4, phospholipase and triacylglycerol lipase)
- MGLL (monoglyceride lipase)
- CD36 (CD36 molecule (CD36 blood group))
- CETP (cholesteryl ester transfer protein)
- MOGAT3 (monoacylglycerol O-acyltransferase 3)
- CPT2 (carnitine palmitoyltransferase 2)

Gene set: TG(16:1(9Z)/22:5(7Z,10Z,13Z,16Z,19Z)/20:3n6)
Link: http://www.hmdb.ca/metabolites/HMDB49017
